GOBP_B_CELL_PROLIFERATION
Homo sapiens, MSigDB 2026.2.Hs, GO biological process

B cell proliferation

Exact source: GO:0042100

Members (75):
- AHR (aryl hydrocarbon receptor)
- ATM (ATM serine/threonine kinase)
- BCL2 (BCL2 apoptosis regulator)
- BMI1 (BMI1 proto-oncogene, polycomb ring finger)
- BTK (Bruton tyrosine kinase)
- BTLA (B and T lymphocyte associated)
- CD180 (CD180 molecule)
- CD19 (CD19 molecule)
- CD22 (CD22 molecule)
- CD300A (CD300a molecule)
- CD320 (CD320 molecule)
- CD38 (CD38 molecule)
- CD40 (CD40 molecule)
- CD40LG (CD40 ligand)
- CD70 (CD70 molecule)
- CD74 (CD74 molecule)
- CD79A (CD79a molecule)
- CD81 (CD81 molecule)
- CDKN2A (cyclin dependent kinase inhibitor 2A)
- CHRNB2 (cholinergic receptor nicotinic beta 2 subunit)
- CLCF1 (cardiotrophin like cytokine factor 1)
- CR2 (complement C3d receptor 2)
- CTLA4 (cytotoxic T-lymphocyte associated protein 4)
- CTPS1 (CTP synthase 1)
- EBI3 (Epstein-Barr virus induced 3)
- EPHB2 (EPH receptor B2)
- FCGR2B (Fc gamma receptor IIb)
- FCRL3 (Fc receptor like 3)
- GAPT (GRB2 binding adaptor protein, transmembrane)
- GPR183 (G protein-coupled receptor 183)
- HSPD1 (heat shock protein family D (Hsp60) member 1)
- IFNB1 (interferon beta 1)
- IGHE (immunoglobulin heavy constant epsilon)
- IKZF3 (IKAROS family zinc finger 3)
- IL10 (interleukin 10)
- IL12A (interleukin 12A)
- IL12RB2 (interleukin 12 receptor subunit beta 2)
- IL13 (interleukin 13)
- IL2 (interleukin 2)
- IL21 (interleukin 21)
- IL27RA (interleukin 27 receptor subunit alpha)
- IL4 (interleukin 4)
- IL5 (interleukin 5)
- IL7 (interleukin 7)
- IRS2 (insulin receptor substrate 2)
- LYN (LYN proto-oncogene, Src family tyrosine kinase)
- MEF2C (myocyte enhancer factor 2C)
- MIF (macrophage migration inhibitory factor)
- MIR185 (microRNA 185)
- MNDA (myeloid cell nuclear differentiation antigen)
- MS4A1 (membrane spanning 4-domains A1)
- MZB1 (marginal zone B and B1 cell specific protein)
- NCKAP1L (NCK associated protein 1 like)
- NFATC2 (nuclear factor of activated T cells 2)
- NFKBIZ (NFKB inhibitor zeta)
- PCYT1A (phosphate cytidylyltransferase 1A, choline)
- PRLR (prolactin receptor)
- PTPRC (protein tyrosine phosphatase receptor type C)
- RASGRP1 (RAS guanyl releasing protein 1)
- RC3H1 (ring finger and CCCH-type domains 1)
- SASH3 (SAM and SH3 domain containing 3)
- TCF3 (transcription factor 3)
- TFRC (transferrin receptor)
- TIRAP (TIR domain containing adaptor protein)
- TLR9 (toll like receptor 9)
- TNFRSF13B (TNF receptor superfamily member 13B)
- TNFRSF13C (TNF receptor superfamily member 13C)
- TNFRSF14 (TNF receptor superfamily member 14)
- TNFRSF21 (TNF receptor superfamily member 21)
- TNFRSF4 (TNF receptor superfamily member 4)
- TNFSF13 (TNF superfamily member 13)
- TNFSF13B (TNF superfamily member 13b)
- TYROBP (transmembrane immune signaling adaptor TYROBP)
- VAV1 (vav guanine nucleotide exchange factor 1)
- VAV3 (vav guanine nucleotide exchange factor 3)
